diacylglycerol catabolic process
Gallus gallus, Gene Ontology annotations

The chemical reactions and pathways resulting in the breakdown of diacylglycerol, a glyceride in which any two of the R groups (positions not specified) are acyl groups while the remaining R group can be either H or an alkyl group.

Identifier: GO:0046340
Synonyms: diacylglycerol breakdown; diacylglycerol catabolism; diacylglycerol degradation; diglyceride catabolism
Parent terms: is a diacylglycerol metabolic process; is a acylglycerol catabolic process
Aspect: biological process
Evidence codes: IBA biological aspect of ancestor; IEA electronic annotation

Genes annotated directly (4):
- AADAC (arylacetamide deacetylase): involved in, IEA
- DAGLB (diacylglycerol lipase beta): involved in, IBA
- DAGLA (diacylglycerol lipase alpha): involved in, IBA; IEA
- DGKD (diacylglycerol kinase delta): involved in, IEA
